Organism: Homo sapiens
Source: miEAA, miRPathDB GO Molecular function mature

microRNAs (4):
- hsa-miR-1-3p
- hsa-miR-6791-3p
- hsa-miR-6829-3p
- hsa-miR-6836-3p

microRNA set: UDP-glucose:glycoprotein glucosyltransferase activity
